# branching morphogenesis of an epithelial tube

Organism: Mus musculus
Source: Gene Ontology annotations
Aspect: biological process
Evidence codes: IDA direct assay; IEA electronic annotation; IGI genetic interaction; IMP mutant phenotype; ISO sequence orthology; ISS sequence or structural similarity

The process in which the anatomical structures of branches in an epithelial tube are generated and organized. A tube is a long hollow cylinder.

Genes annotated directly (39):
- Pxn (paxillin): acts upstream of or within, IDA PMID:14636584
- Dicer1 (dicer 1, ribonuclease type III): acts upstream of or within, IMP PMID:16452165
- Gli2 (GLI-Kruppel family member GLI2): acts upstream of or within, IMP PMID:9731531
- Casr (calcium-sensing receptor): involved in, ISO; IEA
- Pkhd1 (polycystic kidney and hepatic disease 1): acts upstream of positive effect, IMP PMID:20875407
- Tek (TEK receptor tyrosine kinase): involved in, IEA
- Shh (sonic hedgehog signaling molecule): acts upstream of or within, IMP PMID:15042696; IMP PMID:15305287; IMP PMID:9768363
- Clic4 (chloride intracellular channel 4): acts upstream of or within, IMP PMID:19197003
- Wnt4 (WNT family member 4): acts upstream of or within, IGI with Wnt6 PMID:11948913
- Spry2 (sprouty RTK signaling antagonist 2): acts upstream of or within, IMP PMID:10074434
- Mycn (Mycn proto-oncogene, bHLH transcription factor): acts upstream of or within, IMP PMID:15716345
- Notch1 (notch 1): acts upstream of or within, IMP (occurs in lung) PMID:15064243
- Timeless (timeless circadian clock 1): acts upstream of or within, IMP PMID:12950082
- Nkx3-1 (NK3 homeobox 1): acts upstream of or within, IMP PMID:11002344
- Tmem67 (transmembrane protein 67): involved in, IMP PMID:17185389
- Sema5a (sema domain, seven thrombospondin repeats (type 1 and type 1-like), transmembrane domain (TM) and short cytoplasmic domain, (semaphorin) 5A): acts upstream of or within, IMP PMID:15743826
- Fgf10 (fibroblast growth factor 10): involved in, IEA; ISO
- Mks1 (MKS transition zone complex subunit 1): involved in, IMP PMID:17185389
- Kdr (kinase insert domain protein receptor): acts upstream of or within, IMP PMID:16375885
- B4galt1 (UDP-Gal:betaGlcNAc beta 1,4- galactosyltransferase, polypeptide 1): acts upstream of or within, IMP PMID:11900463; IMP PMID:15282149
- Mmp14 (matrix metallopeptidase 14 (membrane-inserted)): acts upstream of or within, IMP PMID:15572153
- Wnt9b (WNT family member 9B): acts upstream of or within, IMP PMID:16054034
- Pkd1 (polycystin 1, transient receptor potential channel interacting): involved in, IDA PMID:24939912; IEA; ISO
- Vegfa (vascular endothelial growth factor A): acts upstream of or within, IDA (occurs in lung epithelium) PMID:16375885
- Lama5 (laminin, alpha 5): acts upstream of or within, IMP PMID:14568553 | involved in, IEA
- Rasip1 (Ras interacting protein 1): involved in, IMP PMID:21396893
- Ppp1ca (protein phosphatase 1 catalytic subunit alpha): acts upstream of or within, IMP PMID:15042703
- Mgp (matrix Gla protein): involved in, ISO
- Tie1 (tyrosine kinase with immunoglobulin-like and EGF-like domains 1): involved in, IEA
- Gli3 (GLI-Kruppel family member GLI3): acts upstream of or within, IMP PMID:16247775
- Lama1 (laminin, alpha 1): involved in, IEA
- Egf (epidermal growth factor): acts upstream of or within, IDA PMID:15831470
- Gdf7 (growth differentiation factor 7): acts upstream of or within, IMP PMID:11356025
- Hnf1b (HNF1 homeobox B): acts upstream of or within, IMP PMID:20040500
- Slit2 (slit guidance ligand 2): involved in, IEA; ISO
- Igf1 (insulin-like growth factor 1): acts upstream of or within, IMP PMID:15059953
- Met (met proto-oncogene, receptor tyrosine kinase): involved in, ISO
- Bmp7 (bone morphogenetic protein 7): acts upstream of or within, IDA PMID:15831470
- Pak1 (p21 (RAC1) activated kinase 1): involved in, ISS; ISO

Further genes annotated to more specific terms (134):
Pgr, Eng, Eya1, Dspp, Fgfr2, Hmga2, Yap1, Pml, Wnt5a, Ihh, Hoxa5, Npnt, Ar, Cited1, Nfatc1, Hoxd11, Myc, Tbx3, Src, Nrarp, Agt, Spry1, Tgfb1, Esrp1, Ppp3r1,
Lef1, Bmp4, Epha2, Rbm15, Sema3e, Kdm5b, Sox9, Pkd2, Foxc2, Tmtc3, Ednra, Ext1, Dll4, Foxf1, Ctsz, Dag1, Tbx20, Tbx2, Dlg1, Lrp6, Hoxa11, Areg, Tbx1, Tnc, Flt1,
Kras, Angpt1, Gdnf, Hhex, Tcf21, Ccl11, Gdf2, Dchs2, Tmem59l, Ctnnbip1, Wnt6, Ilk, Sall1, Pitx2, Notch4, Etv4, Pax2, Gna13, Med1, Msx2, Smad4, Fgf2, Fgf8, Ahr, Csmd1,
Nfatc4, Dlg5, Foxa2, Nfatc3, Ctsh, Edn1, Nrp1, Foxd1, Pbx1, Slc12a2, Wt1, Esr1, Gpc3, Ncoa3, Hs3st3a1, Phb2, Gzf1, Cxcl12, Lhx1, Pspn, Sfrp2, Ctnnb1, Foxa1, Hs3st3b1, Ptch1,
Esrp2, Btrc, Col4a1, Vangl2, Pax8, Ddr1, Lrp5, Greb1l, Adamts16, Csf1, Sox2, Fgf1, Srf, Cxcr4, Vdr, Rdh10, Acvr1, Bmp2, Tgfbr2, Tfap2c, Stk4, Rspo2, Pgf, Wnt1, Gbx2,
Fat4, Cd44, Celsr1, Dchs1, Nkx2-1, Plxnd1, Bcl2, Hhip, Six1

Identifier: GO:0048754
Parent terms: is a tube morphogenesis; is a morphogenesis of a branching epithelium; part of epithelial tube morphogenesis
Child terms with annotated genes: branching involved in blood vessel morphogenesis (41); branching involved in ureteric bud morphogenesis (53); epithelial tube branching involved in lung morphogenesis (35); branching involved in mammary gland duct morphogenesis (27); branching involved in lymph vessel morphogenesis (3)
